# aortic hypertrophy

Organism: Mus musculus
Source: Mouse Genome Informatics, Mammalian Phenotype annotations of single-gene genotypes

increase in the bulk size of the aorta

Genes whose perturbation gives this phenotype (6):
- Foxm1 (forkhead box M1): Foxm1<tm1.1Rhc>/Foxm1<tm1.1Rhc> PMID:15817462
- Hdp1: Hdp1<Jrt>/Hdp1<+>
- Klf15 (Kruppel-like transcription factor 15): Klf15<tm1Jain>/Klf15<tm1Jain> PMID:20375365
- Nodal (nodal growth differentiation factor): Nodal<tm2Rob>/Nodal<tm2Rob> PMID:12091315
- Rgs2 (regulator of G-protein signaling 2): Rgs2<tm1Pngr>/Rgs2<tm1Pngr> PMID:14608379
- urehr1: urehr1/urehr1 PMID:17264314

Identifier: MP:0002844
Parent terms: is a abnormal aorta morphology
